# suramin BOSS

Organism: Homo sapiens
Source: Enrichr library DSigDB
Set type: genes related to a drug: targets, kinase assay hits, perturbation signatures and literature links
Resource: http://tanlab.ucdenver.edu/DSigDB/DSigDBv1.0/

Genes (39):
PRB2 POLK PANX1 EGF MBTPS1 PRDX2 USP1 HSD17B10 PIN1 MAPK3 PRRT2 TDP1 USP2 ATP1B1 SIRT3 VDR EHMT2 POLD4 CBX1 AURKB FEN1 ATP8A2 P2RY2 DDR2 APRT
RECQL EPHB2 CASP3 SIRT1 MPHOSPH8 SIRT5 P2RY6 IL6 ROCK1 EGFR ACKR5 WDTC1 GLS KMT2A
